TG(18:1(9Z)/18:3(9Z,12Z,15Z)/22:5(4Z,7Z,10Z,13Z,16Z))
Homo sapiens, Harmonizome dataset HMDB Metabolites of Enzymes

Link: http://www.hmdb.ca/metabolites/HMDB50173
Set type: metabolite
Association: protein-metabolite associations by manual literature curation
Measurement: association by literature curation

Genes (34):
- LIPC (lipase C, hepatic type)
- APOB (apolipoprotein B)
- LPL (lipoprotein lipase)
- MGLL (monoglyceride lipase)
- CPT1A (carnitine palmitoyltransferase 1A)
- DGAT1 (diacylglycerol O-acyltransferase 1)
- PNLIPRP1 (pancreatic lipase related protein 1)
- APOA1 (apolipoprotein A1)
- APOA5 (apolipoprotein A5)
- PNPLA3 (patatin like domain 3, 1-acylglycerol-3-phosphate O-acyltransferase)
- PLB1 (phospholipase B1)
- MTTP (microsomal triglyceride transfer protein)
- SLC27A1 (solute carrier family 27 member 1)
- APOC3 (apolipoprotein C3)
- CES1 (carboxylesterase 1)
- APOA4 (apolipoprotein A4)
- CETP (cholesteryl ester transfer protein)
- PNLIPRP2 (pancreatic lipase related protein 2 (gene/pseudogene))
- DGAT2 (diacylglycerol O-acyltransferase 2)
- MOGAT2 (monoacylglycerol O-acyltransferase 2)
- CPT1B (carnitine palmitoyltransferase 1B)
- CD36 (CD36 molecule (CD36 blood group))
- P4HB (prolyl 4-hydroxylase subunit beta)
- LIPG (lipase G, endothelial type)
- LIPA (lipase A, lysosomal acid type)
- PNLIP (pancreatic lipase)
- CEL (carboxyl ester lipase)
- LIPF (lipase F, gastric type)
- LIPE (lipase E, hormone sensitive type)
- CPT2 (carnitine palmitoyltransferase 2)
- APOE (apolipoprotein E)
- MOGAT3 (monoacylglycerol O-acyltransferase 3)
- MOGAT1 (monoacylglycerol O-acyltransferase 1)
- PNPLA4 (patatin like domain 4, phospholipase and triacylglycerol lipase)
